MP:0000550 abnormal forelimb morphology
Mus musculus, Enrichr library MGI Mammalian Phenotype 2017

Set type: genes associated with a phenotype

Genes (48):
Bmp4, Bmp5, Cdo1, Chkb, Chuk, Col1a1, Col1a2, Col2a1, Cyp26b1, Disp1, Dkk1, Efemp2, Elovl4, Evx2, Fgfr1, Fkbp10, Fmn1, Grem1, Hand2, Hic1, Hoxd12, Hoxd13, Hspg2, Ihh, Irf6,
Kdf1, Lbx1, Lgi4, Lrp4, Lrp6, Met, Mmp14, Nabp2, Pcsk5, Pdpk1, Prickle1, Rdh10, Reck, Recql4, Rpl38, Rspo2, Smad3, Sp8, Tbx3, Tcf7, Twist1, Wnt7a, Zbtb16
